Organism: Homo sapiens
Source: Enrichr library DSigDB
Set type: genes related to a drug: targets, kinase assay hits, perturbation signatures and literature links
Resource: http://tanlab.ucdenver.edu/DSigDB/DSigDBv1.0/

Genes (19):
- ABCB1 (ATP binding cassette subfamily B member 1)
- ADRA1A (adrenoceptor alpha 1A)
- ADRA1B (adrenoceptor alpha 1B)
- ADRA1D (adrenoceptor alpha 1D)
- ADRA2A (adrenoceptor alpha 2A)
- AR (androgen receptor)
- CCL5 (C-C motif chemokine ligand 5)
- CXCL8 (C-X-C motif chemokine ligand 8)
- CYP1A1 (cytochrome P450 family 1 subfamily A member 1)
- CYP3A4 (cytochrome P450 family 3 subfamily A member 4)
- FN1 (fibronectin 1)
- HSD17B10 (hydroxysteroid 17-beta dehydrogenase 10)
- NR1H4 (nuclear receptor subfamily 1 group H member 4)
- REN (renin)
- SLC22A1 (solute carrier family 22 member 1)
- SLC22A2 (solute carrier family 22 member 2)
- SLC22A3 (solute carrier family 22 member 3)
- STK33 (serine/threonine kinase 33)
- TDP1 (tyrosyl-DNA phosphodiesterase 1)

Gene set: prazosin CTD 00006604
